Organism: Mus musculus
Source: miEAA, miRPathDB GO Molecular function mature

microRNAs (9):
- mmu-miR-466f-5p
- mmu-miR-7650-3p
- mmu-miR-130a-3p
- mmu-miR-1224-5p
- mmu-miR-130b-3p
- mmu-miR-1191b-3p
- mmu-miR-301a-3p
- mmu-miR-3079-5p
- mmu-miR-34b-3p

microRNA set: vitamin binding
